Organism: Homo sapiens
Source: Enrichr library DisGeNET
Set type: genes associated with a disease
Resource: https://www.disgenet.org

Genes (72):
- CBS (cystathionine beta-synthase)
- LIFR (LIF receptor subunit alpha)
- TCIRG1 (T cell immune regulator 1, ATPase H+ transporting V0 subunit a3)
- FZD4 (frizzled class receptor 4)
- TNFSF11 (TNF superfamily member 11)
- PYCR1 (pyrroline-5-carboxylate reductase 1)
- P4HB (prolyl 4-hydroxylase subunit beta)
- SNX10 (sorting nexin 10)
- CTC1 (CST telomere replication complex component 1)
- ANTXR2 (ANTXR cell adhesion molecule 2)
- RTEL1 (regulator of telomere elongation helicase 1)
- KRAS (KRas proto-oncogene, GTPase)
- CYP27B1 (cytochrome P450 family 27 subfamily B member 1)
- TINF2 (TERF1 interacting nuclear factor 2)
- COL1A1 (collagen type I alpha 1 chain)
- VCP (valosin containing protein)
- NOTCH2 (notch receptor 2)
- COL1A2 (collagen type I alpha 2 chain)
- P3H1 (prolyl 3-hydroxylase 1)
- COL2A1 (collagen type II alpha 1 chain)
- UROS (uroporphyrinogen III synthase)
- GLE1 (GLE1 RNA export mediator)
- LRP5 (LDL receptor related protein 5)
- CRTAP (cartilage associated protein)
- CLCN5 (Cl-/H+ antiporter 5)
- HRAS (HRas proto-oncogene, GTPase)
- PARN (poly(A)-specific ribonuclease)
- WNT1 (Wnt family member 1)
- ALPL (alkaline phosphatase, biomineralization associated)
- GORAB (golgin, RAB6 interacting)
- CLCN7 (Cl-/H+ antiporter 7)
- BICD2 (BICD cargo adaptor 2)
- CTSK (cathepsin K)
- VDR (vitamin D receptor)
- CASR (calcium sensing receptor)
- NOP10 (NOP10 ribonucleoprotein)
- NRAS (NRAS proto-oncogene, GTPase)
- CDH23 (cadherin related 23)
- TMEM38B (transmembrane protein 38B)
- TERC (telomerase RNA component)
- IFITM5 (interferon induced transmembrane protein 5)
- SOX9 (SRY-box transcription factor 9)
- SLC29A3 (solute carrier family 29 member 3)
- PPIB (peptidylprolyl isomerase B)
- TRIP11 (thyroid hormone receptor interactor 11)
- SLC34A3 (solute carrier family 34 member 3)
- TNFRSF11B (TNF receptor superfamily member 11b)
- TERT (telomerase reverse transcriptase)
- USP8 (ubiquitin specific peptidase 8)
- PLOD2 (procollagen-lysine,2-oxoglutarate 5-dioxygenase 2)
- WRAP53 (WD repeat containing antisense to TP53)
- GATA1 (GATA binding protein 1)
- NHP2 (NHP2 ribonucleoprotein)
- STAT3 (signal transducer and activator of transcription 3)
- FN1 (fibronectin 1)
- DKC1 (dyskerin pseudouridine synthase 1)
- ZNF687 (zinc finger protein 687)
- YY1AP1 (YY1 associated protein 1)
- SEC24D (SEC24 homolog D, COPII component)
- GNAS (GNAS complex locus)
- CA2 (carbonic anhydrase 2)
- SMS (spermine synthase)
- MOGS (mannosyl-oligosaccharide glucosidase)
- SLC7A7 (solute carrier family 7 member 7)
- CYP2R1 (cytochrome P450 family 2 subfamily R member 1)
- DKK1 (dickkopf Wnt signaling pathway inhibitor 1)
- FGF23 (fibroblast growth factor 23)
- WNT3A (Wnt family member 3A)
- FKBP10 (FKBP prolyl isomerase 10)
- OCRL (OCRL inositol polyphosphate-5-phosphatase)
- USB1 (U6 snRNA biogenesis phosphodiesterase 1)
- TNFRSF11A (TNF receptor superfamily member 11a)

Set: Fractures, Multiple
